# polycystic kidney disease 2

Organism: Mus musculus
Source: Alliance of Genome Resources disease annotations
Evidence codes: IEA electronic annotation; TAS traceable author statement

A autosomal dominant polycystic kidney disease that has material basis in autosomal dominant inheritance of mutation in the PKD2 gene on chromosome 4q22.1.

Associated genes (3):
- Pkd2 (polycystin 2, transient receptor potential cation channel): implicated, TAS (Pkd2<tm1Dwo>) PMID:12062060; TAS (Pkd2<tm2Som>) PMID:10615132; TAS (Pkd2<tm1Som>) PMID:9568711; 2 more | implicated via orthology, IEA based on PKD2 (Hsa), Pkd2 (Dme)
- Pkd2l1 (polycystic kidney disease 2-like 1): implicated via orthology, IEA based on Pkd2 (Dme)
- Pkd2l2 (polycystic kidney disease 2-like 2): implicated via orthology, IEA based on Pkd2 (Dme)

Identifier: DOID:0110859
Synonyms: adult polycystic kidney disease type 2; adult polycystic kidney disease, type II; APKD2; PKD2; polycystic kidney disease, type 2; polycystic kidney, type 2 autosomal dominant disease
Parent terms: is a autosomal dominant polycystic kidney disease
